Gene list: phosphoserine residue binding
Species: Homo sapiens
Database: Harmonizome dataset GO Molecular Function Annotations 2025
Link: http://amigo.geneontology.org/amigo/term/GO:0050815
Set type: molecular function
Association: gene-molecular function associations from curated gene annotations
Measurement: association by literature curation

Genes (10):
LEO1, NEDD4, PCIF1, PDZD2, REXO2, SCAF4, SCAF8, YWHAB, YWHAE, YWHAZ
